Transcription factor: ZNF527 (zinc finger protein 527)
Species: Homo sapiens
Database: ChEA3, Enrichr query co-occurrence library
Content: the 300 genes that most often appear with the factor in gene lists submitted for enrichment analysis

Co-occurring genes (297):
EGR1, ZNF569, ZNF566, ZNF570, ZNF461, ZNF529, ZNF793, ZFP30, ZNF571, ZNF568, ZNF585A, ZNF829, ZNF567, ZNF585B, ZNF607, ZNF875, ZNF573, ZNF420, ZFP14, ZNF260, ZNF772, ZNF329, ZNF227, ZNF383, ZNF614,
NCOA3, KCNMB3, POLR1B, ZNF776, ZNF345, FEM1C, FZD9, FANCA, LCOR, ZNF583, ZNF226, ZNF480, ZNF234, ARHGAP42, ZNF320, ZNF91, ZNF493, ZNF136, ZNF615, ZNF283, ZNF431, ZNF557, ZNF765, ZNF850, RNF141,
ZNF606, ZNF253, CADPS2, ZNF10, ZNF235, ZNF550, ZNF43, PCDHB16, ZNF546, ZNF708, PDPK1, MDM4, ZNF681, BHLHE40, ZNF221, KCNMA1, ZNF548, ZNF709, ZNF75A, ZNF790, ZNF611, NFIA, ZNF382, ZNF180, PIGU,
CXCL10, ZNF416, ZNF268, ZNF780B, HOOK1, ZNF737, ZNF605, ZNF549, ZNF551, ZNF429, ZNF83, LRIG1, ZNF562, ZNF468, ZNF701, ZNF528, ZNF181, ELF2, ZNF45, ZNF419, HOOK3, LYRM7, PDE4D, ZNF107, GK5,
ZNF559, ZNF100, ZNF595, CDK6, PCDHGA5, POLR1G, ZNF134, MELTF, ZNF331, ZNF543, ZNF678, ZNF841, ZNF845, HHAT, GNPDA1, APOL6, ZNF284, ZNF814, ZNF347, ZNF470, ZNF554, ZNF417, ZNF443, TENT5A, ERO1B,
LMO7, ZNF84, ZNF14, ZNF773, RORA, LAMP3, ZNF540, ZNF256, ZNF222, ZNF844, POPDC1, ZNF266, ZNF626, ZNF441, ZNF440, ZNF264, NR3C1, ITPR1, AURKB, ZSCAN12, THRB, SRCAP, CELSR1, SETBP1, ZNF354B,
ZNF530, ZNF613, ZNF117, PHC3, PRKACB, ZFP82, ZNF224, ZNF578, ZNF430, CHD6, JMY, ZNF780A, ZNF140, ZC3H6, GFPT1, ZNF160, ZNF233, NFIB, ZFP28, SESN3, ZNF518A, ZNF699, PLPPR3, ATRX, SGK1,
MED13, GDPD1, HDAC9, ZNF616, ZNF594, ZNF649, EDEM3, HECA, KMT2C, ZFP90, HERC1, IRF1, FOS, NEDD4L, ZNF223, ZNF28, LIFR, CTDSP2, GBP4, CLASP2, PLXNC1, CPEB4, NUFIP2, ALG10B, SMIM29,
ZNF791, KCNN3, SCAI, AAK1, MCC, ATG14, ZNF354A, ZNF37A, ZNF761, ZNF285, DNPEP, ZNF112, NEURL1, ZNF766, ZNF506, ZNF700, ZNF721, ZNF273, PDP2, PRKCSH, TGFBR3, ANK3, ZNF184, ZNF302, ZNF507,
ZNF813, DDR2, HYCC2, COLEC11, ANGEL2, PRNP, KLHL8, FOXK1, PLEKHA1, TENT4B, SIRT1, ZNF667, ZNF286A, ZNF254, ZNF680, ZNF544, SCARB2, FOSL2, ALDH5A1, ZNF93, ZNF491, ZNF749, PTPRS, KLF7, FMO4,
ZNF292, TINAGL1, HSD3B7, NETO2, SAMD4A, NR1D2, KBTBD7, ZNF432, ZNF155, ZNF485, ZNF808, ITM2C, BAZ2B, TET2, ZBTB10, BACH2, ZBTB8A, HIP1, CNTNAP2, PPM1K, PLEKHA2, CPM, KLHL24, RNF125, CPEB3,
LAMB1, ZNF565, ZNF577, ZNF415, ZNF682, ZNF404, APOOL, PFKFB2, ZMAT3, TRAF3, JUN, PSD3, FGD4, SLF2, METAP2, ZNF714, IBA57, ZNF525, ACVR2A, SHANK2, RAB30, DDIT4
